Gene list: positive regulation of engulfment of apoptotic cell (GO:1901076)
Species: Caenorhabditis elegans
Database: WormEnrichr library Coexpression Predicted GO Biological Process 2018
Set type: genes predicted for the term from their co-expression with genes already linked to it

Genes (169):
cdh-4, nog-1, daf-16, dpy-22, daf-8, hmr-1, daf-4, vps-50, sam-10, egl-27, exc-4, mel-11, apc-17, ceh-44, unc-16, egl-19, epg-5, pek-1, syd-2, hecd-1, ver-3, emb-30, dsh-1, let-526, nhl-2,
sor-1, egl-10, rnf-121, hsf-1, pxf-1, lin-59, pqn-80, zfp-1, atg-9, epc-1, sma-9, trr-1, sma-1, hpo-11, dpy-27, tol-1, ssl-1, ina-1, ebax-1, magi-1, tat-5, atg-2, cmtr-1, ain-2, vps-13D,
unc-73, dnc-1, cnt-2, bet-1, hmp-1, nxf-1, unc-44, unc-40, vps-11, sdc-3, sax-3, plx-1, epg-7, atl-1, phka-1, rrf-2, anc-1, let-23, fzr-1, vab-10, rbr-2, let-418, let-711, depd-5, pac-1,
lgl-1, daf-2, rin-1, mes-3, daf-1, let-765, atf-7, tag-196, oxi-1, lrp-2, dhc-1, vab-1, csnk-1, mrck-1, thoc-2, hipr-1, spl-3, puf-9, frm-1, lpd-3, tbc-9, spc-1, afd-1, hgap-2, dys-1,
let-19, sca-1, ncl-1, sos-1, taf-2, sax-7, ptp-3, tftc-1, unc-84, rabx-5, unc-68, sqst-1, pezo-1, rgl-1, scc-3, gcy-28, unc-83, nsy-1, ced-1, ulp-4, F46F11.1, mnk-1, ipla-2, rsks-1, let-363,
pbrm-1, rbc-1, cdc-14, set-16, apb-1, maea-1, src-1, sel-2, rib-2, cbp-1, sek-1, phkb-1, lrk-1, pad-1, lat-1, mig-10, rme-8, unc-70, lin-13, rpm-1, sup-37, smg-2, gon-2, cpt-1, oga-1,
unc-33, vps-54, tbc-14, W07E11.1, wnk-1, spk-1, sax-2, csk-1, nhx-4, ehs-1, mbk-2, ogt-1, mrp-6, ten-1, snx-27, ubr-5, agl-1, ints-1, unc-26
